# Root resorption

Organism: Homo sapiens
Source: Enrichr library Jensen DISEASES
Set type: genes associated with a disease
Resource: http://diseases.jensenlab.org/

Genes (20):
CEMP1 MEG8 ACP5 CALCA SRL PTH1R SH3BP2 TNFRSF11B TNFRSF11A SMARCA2 ANKRD54 AMELX IL1B CSRNP1 TNFSF11 LAMC3 HEBP1 CTSK AMELY BMP2
